sphingolipid floppase activity (GO:0046623)
Mus musculus, miEAA, GO Annotations indirect mature

microRNAs (11):
mmu-miR-17-5p, mmu-miR-33-3p, mmu-miR-144-3p, mmu-miR-425-5p, mmu-miR-340-5p, mmu-miR-301b-3p, mmu-miR-223-3p, mmu-miR-758-3p, mmu-miR-26a-5p, mmu-miR-9-5p, mmu-miR-33-5p
